Organism: Xenopus laevis
Source: Gene Ontology annotations
Aspect: molecular function
Evidence codes: IEA electronic annotation

Genes annotated directly (1):
- spata6l.L (spermatogenesis associated 6-like L homeolog): enables, IEA

GO term: myosin light chain binding
Binding to a light chain of a myosin complex.
Identifier: GO:0032027
Parent terms: is a myosin binding
